rhabdomyosarcoma
Drosophila melanogaster, Alliance of Genome Resources disease annotations

A skeletal muscle cancer that arise from skeletal muscle progenitors.

Identifier: DOID:3247
Synonyms: rhabdomyosarcomas
Parent terms: is a skeletal muscle cancer
Child terms with annotated genes: embryonal rhabdomyosarcoma (1); alveolar rhabdomyosarcoma (4)
Evidence codes: IEA electronic annotation

Associated genes (1):
- r (rudimentary): marker via orthology, IEA based on Cad (Rno)

Further genes annotated to more specific terms (5):
prd, foxo, Dcr-1, gsb, gsb-n
